Organism: Danio rerio
Source: Gene Ontology annotations
Aspect: molecular function
Evidence codes: IBA biological aspect of ancestor

Genes annotated directly (1):
- nrp1a (neuropilin 1a): enables, IBA

GO term: vascular endothelial growth factor binding
Binding to a vascular endothelial growth factor.
Identifier: GO:0038085
Synonyms: VEGF binding
Parent terms: is a growth factor binding
